Organism: Mus musculus
Source: miEAA, miRWalk GO mature

microRNAs (2):
mmu-miR-17-5p, mmu-miR-425-5p

microRNA set: GO0071313 cellular response to caffeine
